# Macrophage Brain Mouse

Organism: Mus musculus
Source: Enrichr library CellMarker 2024
Set type: marker genes of a cell type
Resource: http://bio-bigdata.hrbmu.edu.cn/CellMarker/

Genes (62):
Ace, Adgre1, Aif1, Aoah, Apoe, Arg1, Arhgap15, Bank1, C1qa, Ccr1, Ccr2, Cd84, Cfh, Colec12, Csf1r, Ctsb, Dab2, Dclre1c, Ddx60, Dock2, Dock8, Ehd4, F13a1, FCGR1A, Flii,
Fyb1, Gas6, Hpgds, Ifitm2, Ikzf1, Inpp5d, Itgam, Itgax, Lgmn, Lrmda, Lyn, Lyve1, Maf, Mertk, Mrc1, Ms4a4a, P2rx7, P2ry12, Pik3ap1, Pnpla7, Rbm47, Rbpj, Rreb1, Runx1, S100a11,
S100a6, Sirpa, Slc9a9, Snx2, Stab1, Stard8, Tbxas1, Tgfbr2, Tnfaip8, Tnfrsf11a, Unc93b1, Wdfy4
